Talastine H1-Antihistamine Action
Mus musculus, PathWhiz, Enrichment Map gene sets

Identifier: PW058511
Note: members projected from human orthologs

Genes (8):
Prkcb, Gng2, Gnb1, Plcb1, Nfkb1, Itpr1, Hrh1, Gnaq
